Organism: Homo sapiens
Source: DSigDB
Evidence: ChEMBL activity

Targets (1):
- CYP1A2 (cytochrome P450 family 1 subfamily A member 2): AC50 3981.07 nM

Compound: trapidil
